Gene set: U1 snRNP (GO:0005685)
Species: Caenorhabditis elegans
Database: WormEnrichr library GO Cellular Component AutoRIF Predicted zscore
Set type: genes predicted for the term from their co-expression with genes already linked to it

Genes (200):
elof-1, Y69A2AR.28, Y57G7A.2, nrde-3, tipn-1, sop-2, hrpr-1, mag-1, epg-2, lsy-2, cec-1, chd-7, cec-5, F10E9.11, lin-66, cir-1, pbrm-1, spat-3, pqn-21, chd-1, C52B9.8, F54D5.5, syf-2, htz-1, cec-8,
bra-1, let-19, hmg-1.1, asd-1, F36D3.1, C07D10.5, nrd-1, rsp-2, bcl-7, cec-4, F33H2.3, unc-84, bra-2, K12H6.6, C40A11.2, C06E2.5, Y25C1A.8, aly-3, R11G1.7, T05H10.4, repo-1, bath-9, pabp-2, pola-1, F13C5.2,
inx-3, skr-21, chd-3, cht-1, mdt-19, rpb-7, ain-2, dpy-22, chaf-1, hmg-11, ceh-86, T23C6.4, C01G6.3, sms-2, ZK1053.4, M02D8.3, pop-1, snr-5, swsn-4, fox-1, ztf-29, C39B5.2, EEED8.15, dss-1, dpy-27,
cdl-1, cpg-8, dpy-21, lmp-1, mab-20, T22B7.4, uaf-2, F09C8.2, Y48A6B.3, hel-1, top-1, T25G3.1, rpb-6, unc-37, sld-5, mog-3, nova-1, prp-40, sftb-6, lgg-1, rsr-1, rnp-6, snr-6, ubc-3, snrp-3,
his-72, E02D9.1, snfc-5, baz-2, hrpa-1, lido-9, fbxc-51, ccdc-55, T18D3.1, atz-1, taf-3, epc-1, F59C12.3, ddx-46, bet-2, skr-14, Y53G8AR.9, swsn-7, ztf-11, din-1, csc-1, lsm-4, rsp-6, rbx-1, C05D9.7,
mec-8, rsp-3, T23G7.3, chdp-1, hpl-2, nono-1, xnp-1, hcp-6, let-418, pnn-1, skr-16, cdt-1, arrd-1, C16C10.4, inx-2, cbp-1, eak-7, hil-3, Y43F4B.10, dpy-30, attf-2, sex-1, hmg-4, C02B10.4, Y45G5AM.5,
bir-1, rnp-7, C35E7.5, F49C12.11, D2089.8, ceh-21, C16H3.3, elb-1, F53H1.4, adr-1, rsp-4, sdc-1, lin-15B, sax-3, citk-1, T23F2.5, alg-2, F33E2.5, tsp-21, hlh-2, cav-1, snr-3, pxd-1, Y49A10A.2, dnj-30,
efn-4, K03H1.13, C08B11.9, epg-7, penr-1, snu-13, ceh-39, F48F7.6, T24B8.3, swsn-9, aly-1, F44F1.6, F27C1.4, kbp-2, lsy-12, rpb-10, swsn-1, C06E1.1, C17E4.20, swan-1, gei-4, nsy-1, acin-1, smo-1, cks-1
